Organism: Homo sapiens
Source: miEAA, NPInter mature

microRNAs (160):
hsa-miR-101-3p, hsa-miR-1207-3p, hsa-miR-1229-3p, hsa-miR-1256, hsa-miR-125a-3p, hsa-miR-125b-1-3p, hsa-miR-1261, hsa-miR-128-3p, hsa-miR-1284, hsa-miR-1288-3p, hsa-miR-1291, hsa-miR-1296-5p, hsa-miR-1302, hsa-miR-1321, hsa-miR-1323, hsa-miR-134-5p, hsa-miR-139-3p, hsa-miR-140-3p, hsa-miR-146a-3p, hsa-miR-15a-3p, hsa-miR-15b-3p, hsa-miR-16-1-3p, hsa-miR-17-3p, hsa-miR-181a-2-3p, hsa-miR-181b-5p,
hsa-miR-1827, hsa-miR-188-3p, hsa-miR-18a-3p, hsa-miR-193a-3p, hsa-miR-193b-3p, hsa-miR-195-3p, hsa-miR-196a-3p, hsa-miR-1972, hsa-miR-198, hsa-miR-199a-3p, hsa-miR-199b-3p, hsa-miR-200a-3p, hsa-miR-200b-3p, hsa-miR-204-5p, hsa-miR-205-3p, hsa-miR-21-3p, hsa-miR-211-5p, hsa-miR-2114-3p, hsa-miR-2115-3p, hsa-miR-2116-3p, hsa-miR-217-5p, hsa-miR-218-1-3p, hsa-miR-221-3p, hsa-miR-222-3p, hsa-miR-2355-5p,
hsa-miR-24-2-5p, hsa-miR-26b-3p, hsa-miR-27a-3p, hsa-miR-2909, hsa-miR-298, hsa-miR-300, hsa-miR-3118, hsa-miR-3143, hsa-miR-3144-3p, hsa-miR-3152-3p, hsa-miR-3164, hsa-miR-3165, hsa-miR-3166, hsa-miR-3171, hsa-miR-3173-3p, hsa-miR-3180-3p, hsa-miR-3185, hsa-miR-3187-3p, hsa-miR-3191-3p, hsa-miR-324-3p, hsa-miR-328-3p, hsa-miR-330-3p, hsa-miR-33a-3p, hsa-miR-340-3p, hsa-miR-34a-3p,
hsa-miR-34c-3p, hsa-miR-379-3p, hsa-miR-383-5p, hsa-miR-412-3p, hsa-miR-424-3p, hsa-miR-4265, hsa-miR-4270, hsa-miR-4273, hsa-miR-4287, hsa-miR-4291, hsa-miR-4292, hsa-miR-4298, hsa-miR-4299, hsa-miR-4302, hsa-miR-4315, hsa-miR-4319, hsa-miR-432-3p, hsa-miR-449a, hsa-miR-449b-3p, hsa-miR-466, hsa-miR-483-3p, hsa-miR-487b-3p, hsa-miR-490-3p, hsa-miR-497-3p, hsa-miR-499a-3p,
hsa-miR-508-3p, hsa-miR-509-3-5p, hsa-miR-509-3p, hsa-miR-514a-3p, hsa-miR-514b-3p, hsa-miR-515-3p, hsa-miR-517-5p, hsa-miR-517c-3p, hsa-miR-518c-3p, hsa-miR-519e-3p, hsa-miR-520a-3p, hsa-miR-520d-3p, hsa-miR-520f-3p, hsa-miR-524-3p, hsa-miR-525-3p, hsa-miR-541-3p, hsa-miR-545-3p, hsa-miR-548a-3p, hsa-miR-548d-3p, hsa-miR-548e-3p, hsa-miR-548f-3p, hsa-miR-548g-3p, hsa-miR-548k, hsa-miR-548m, hsa-miR-548o-3p,
hsa-miR-548s, hsa-miR-548x-3p, hsa-miR-558, hsa-miR-570-3p, hsa-miR-573, hsa-miR-574-3p, hsa-miR-576-3p, hsa-miR-582-3p, hsa-miR-586, hsa-miR-588, hsa-miR-590-3p, hsa-miR-595, hsa-miR-600, hsa-miR-603, hsa-miR-607, hsa-miR-609, hsa-miR-616-3p, hsa-miR-620, hsa-miR-624-3p, hsa-miR-629-3p, hsa-miR-631, hsa-miR-636, hsa-miR-646, hsa-miR-648, hsa-miR-653-5p,
hsa-miR-663b, hsa-miR-670-3p, hsa-miR-6807-3p, hsa-miR-6838-5p, hsa-miR-766-3p, hsa-miR-892a, hsa-miR-892b, hsa-miR-922, hsa-miR-935, hsa-miR-943

microRNA set: CDS2
